Congenital mesoblastic nephroma
Homo sapiens, Enrichr library Rare Diseases GeneRIF Gene Lists

Set type: genes associated with a disease
Resource: https://www.ncbi.nlm.nih.gov/gene/about-generif

Genes (15):
MCM2, GPC3, EGFR, BRAF, CCND1, PTEN, NES, ETV6, DICER1, SMARCB1, MKI67, WT1, NTRK1, NTRK3, IGF2
